# Adenomyosis

Organism: Homo sapiens
Source: Enrichr library Rare Diseases AutoRIF ARCHS4 Predictions
Set type: genes associated with a disease
Resource: https://amp.pharm.mssm.edu/geneshot/

Genes (200):
PLEKHO2, PTX3, TAOK2, MAFG, DRAM1, MOGS, CLPTM1, GAA, GRINA, MGAT4B, TOM1, NUCB1, IL1RN, LHFPL2, IER3, UBTD1, MYO1E, TBC1D2B, WDR1, TNFRSF1A, EPOP, CTSD, TSPAN4, GRAMD1A, SOD2,
NAGLU, MGAT1, PLCB3, CAPZB, NDST1, LGALS1, PXDC1, ABTB2, SLC4A2, LILRB4, PML, DHX58, CD163, FURIN, LRP10, MYO1C, EIF4G1, CREG1, PIM3, FTL, CTSB, IL13RA1, RELB, INF2, FOSL2,
LGMN, TPRA1, SLC43A3, ACP2, RRBP1, ATP13A3, CYFIP1, TRIP10, SZRD1, APH1A, TNIP1, UPF1, S100A11, PDCD1LG2, FLNA, ARHGEF11, UNC93B1, LRRC59, FLVCR2, SDF4, EHD4, CHPF2, MYH9, IFNGR2, AKT1S1,
MAPKAPK2, PPIF, ENG, MYOF, C1QA, SRC, ABCD1, NIBAN2, AMPD3, SBNO2, SQSTM1, SLC16A3, CCR5, CHMP4B, FCGRT, LACTB, TMBIM1, BCL3, CTSA, ELL, PLXND1, ANXA5, PSAP, EHD1, PLEKHM2,
ARHGEF2, CLCN7, PTPN1, OGFR, CTSZ, SLC2A6, SLC39A7, UBE2Z, GNS, MMP14, CCRL2, TRAF1, FLII, NFKB1, CLCF1, CD274, GRN, HELZ2, SUPT6H, TNFAIP2, MVP, CD68, MYO9B, TRIM25, TICAM1,
PLAUR, NIPAL4, CYP1B1, CEBPB, LAMP1, RNF19B, CD40, SIGLEC1, LMNA, PPARD, ISY1-RAB43, GAK, MMP19, MAN2B1, SLAMF7, SRXN1, IL27, AKT1, ELF4, NECTIN2, ICAM1, P4HB, METRNL, LRP1, TMEM63B,
RAB35, HEXB, PLXNB2, B4GALT5, SNX9, SURF4, IL1B, SPHK1, CXCL3, LASP1, SQOR, ABCC1, SPSB1, PVR, ITGB5, NFKB2, TMEM127, NINJ1, SLC15A3, EMILIN2, GPR84, PDGFB, PI4K2A, IRAK2, MSC,
CAPNS1, DOT1L, STAB1, SEC61A1, TMEM51, ZC3H12A, SNX33, TFE3, RAB7B, HDLBP, FAM20C, ACTN1, GANAB, RIPK1, ZDHHC5, C1QC, ARHGAP31, VAC14, TPM4, TNS3, CTSL, TLN1, SOCS3, PFKFB3, RAB5C
